TG(20:2n6/20:5(5Z,8Z,11Z,14Z,17Z)/22:6(4Z,7Z,10Z,13Z,16Z,19Z))
Homo sapiens, Harmonizome dataset HMDB Metabolites of Enzymes

Link: http://www.hmdb.ca/metabolites/HMDB53613
Set type: metabolite
Association: protein-metabolite associations by manual literature curation
Measurement: association by literature curation

Genes (34):
APOA1, APOA4, APOA5, APOB, APOC3, APOE, CD36, CEL, CES1, CETP, CPT1A, CPT1B, CPT2, DGAT1, DGAT2, LIPA, LIPC, LIPE, LIPF, LIPG, LPL, MGLL, MOGAT1, MOGAT2, MOGAT3,
MTTP, P4HB, PLB1, PNLIP, PNLIPRP1, PNLIPRP2, PNPLA3, PNPLA4, SLC27A1
